# Rothmund-Thomson syndrome

Organism: Homo sapiens
Source: DisGeNET, all sources
Class: Disease or Syndrome

Score 0.3 or more (1):
RECQL4

Score 0.1 to 0.3 (2):
- SLURP1 (secreted LY6/PLAUR domain containing 1)
- CREBBP (CREB binding lysine acetyltransferase)

Score below 0.1, mostly text-mined (32):
EIF4E, OPN1LW, WRN, PAG1, PCBP4, BLM, MECP2, ENOSF1, HFM1, CREB1, RUNX2, EP300, TP53, USB1, APC, ATM, MAPK14, GH1, PDE4A, PDK1, RECQL, TAFAZZIN, TERT, XRCC1, CDC45,
TMPRSS11D, ZBTB18, CHEK2, HDAC8, GINS4, DRC1, FAM111B

UMLS: C0032339
